Organism: Homo sapiens
Source: miEAA, GO Annotations indirect mature

microRNAs (1089):
hsa-let-7a-2-3p, hsa-let-7a-3p, hsa-let-7a-5p, hsa-let-7b-3p, hsa-let-7b-5p, hsa-let-7c-5p, hsa-let-7d-5p, hsa-let-7e-5p, hsa-let-7f-1-3p, hsa-let-7f-2-3p, hsa-let-7f-5p, hsa-let-7g-3p, hsa-let-7g-5p, hsa-let-7i-5p, hsa-miR-1-3p, hsa-miR-100-5p, hsa-miR-101-3p, hsa-miR-101-5p, hsa-miR-105-5p, hsa-miR-106a-5p, hsa-miR-106b-5p, hsa-miR-107, hsa-miR-10a-5p, hsa-miR-10b-5p, hsa-miR-1178-3p,
hsa-miR-1178-5p, hsa-miR-1179, hsa-miR-1185-1-3p, hsa-miR-1185-2-3p, hsa-miR-1193, hsa-miR-1204, hsa-miR-1207-3p, hsa-miR-1207-5p, hsa-miR-1208, hsa-miR-122-5p, hsa-miR-1224-3p, hsa-miR-1224-5p, hsa-miR-1227-5p, hsa-miR-1229-3p, hsa-miR-1229-5p, hsa-miR-122b-3p, hsa-miR-1233-5p, hsa-miR-1236-3p, hsa-miR-1237-3p, hsa-miR-1238-3p, hsa-miR-124-3p, hsa-miR-124-5p, hsa-miR-1246, hsa-miR-1247-3p, hsa-miR-1248,
hsa-miR-1251-3p, hsa-miR-1252-3p, hsa-miR-1253, hsa-miR-1255a, hsa-miR-1255b-5p, hsa-miR-125a-3p, hsa-miR-125a-5p, hsa-miR-125b-2-3p, hsa-miR-125b-5p, hsa-miR-1260a, hsa-miR-1260b, hsa-miR-1263, hsa-miR-1264, hsa-miR-1267, hsa-miR-1268a, hsa-miR-1268b, hsa-miR-1269a, hsa-miR-1269b, hsa-miR-127-5p, hsa-miR-1272, hsa-miR-1273h-5p, hsa-miR-1275, hsa-miR-1276, hsa-miR-1277-5p, hsa-miR-128-1-5p,
hsa-miR-128-2-5p, hsa-miR-128-3p, hsa-miR-1281, hsa-miR-1288-3p, hsa-miR-1289, hsa-miR-129-5p, hsa-miR-1292-5p, hsa-miR-1293, hsa-miR-1297, hsa-miR-1298-5p, hsa-miR-1301-5p, hsa-miR-1304-3p, hsa-miR-1305, hsa-miR-1307-3p, hsa-miR-130a-3p, hsa-miR-130b-3p, hsa-miR-130b-5p, hsa-miR-132-3p, hsa-miR-132-5p, hsa-miR-1321, hsa-miR-1323, hsa-miR-133a-3p, hsa-miR-133a-5p, hsa-miR-133b, hsa-miR-134-3p,
hsa-miR-1343-3p, hsa-miR-1343-5p, hsa-miR-135a-5p, hsa-miR-135b-5p, hsa-miR-136-5p, hsa-miR-137-3p, hsa-miR-138-5p, hsa-miR-140-3p, hsa-miR-140-5p, hsa-miR-141-5p, hsa-miR-142-3p, hsa-miR-142-5p, hsa-miR-143-5p, hsa-miR-144-3p, hsa-miR-145-3p, hsa-miR-145-5p, hsa-miR-1468-3p, hsa-miR-146a-3p, hsa-miR-146a-5p, hsa-miR-146b-3p, hsa-miR-146b-5p, hsa-miR-1470, hsa-miR-148a-3p, hsa-miR-148b-3p, hsa-miR-149-3p,
hsa-miR-149-5p, hsa-miR-150-5p, hsa-miR-151a-3p, hsa-miR-152-3p, hsa-miR-152-5p, hsa-miR-153-3p, hsa-miR-155-5p, hsa-miR-15a-3p, hsa-miR-15a-5p, hsa-miR-15b-5p, hsa-miR-16-1-3p, hsa-miR-16-5p, hsa-miR-17-3p, hsa-miR-17-5p, hsa-miR-181a-5p, hsa-miR-181b-5p, hsa-miR-181c-5p, hsa-miR-181d-5p, hsa-miR-1825, hsa-miR-1827, hsa-miR-183-3p, hsa-miR-183-5p, hsa-miR-185-5p, hsa-miR-186-3p, hsa-miR-186-5p,
hsa-miR-187-3p, hsa-miR-18a-3p, hsa-miR-18a-5p, hsa-miR-190a-3p, hsa-miR-1910-3p, hsa-miR-1911-3p, hsa-miR-1914-3p, hsa-miR-1915-5p, hsa-miR-192-3p, hsa-miR-192-5p, hsa-miR-193a-3p, hsa-miR-193b-3p, hsa-miR-194-5p, hsa-miR-195-5p, hsa-miR-196a-5p, hsa-miR-196b-5p, hsa-miR-197-3p, hsa-miR-197-5p, hsa-miR-1976, hsa-miR-198, hsa-miR-199a-5p, hsa-miR-199b-5p, hsa-miR-19a-3p, hsa-miR-19b-3p, hsa-miR-200b-3p,
hsa-miR-200b-5p, hsa-miR-200c-3p, hsa-miR-202-3p, hsa-miR-202-5p, hsa-miR-204-3p, hsa-miR-204-5p, hsa-miR-205-3p, hsa-miR-2054, hsa-miR-206, hsa-miR-20a-3p, hsa-miR-20a-5p, hsa-miR-20b-5p, hsa-miR-21-3p, hsa-miR-21-5p, hsa-miR-211-3p, hsa-miR-211-5p, hsa-miR-2110, hsa-miR-2113, hsa-miR-2114-5p, hsa-miR-2115-3p, hsa-miR-2117, hsa-miR-212-3p, hsa-miR-212-5p, hsa-miR-214-3p, hsa-miR-214-5p,
hsa-miR-216a-5p, hsa-miR-217-5p, hsa-miR-218-2-3p, hsa-miR-218-5p, hsa-miR-22-3p, hsa-miR-22-5p, hsa-miR-221-3p, hsa-miR-222-3p, hsa-miR-223-5p, hsa-miR-224-3p, hsa-miR-224-5p, hsa-miR-2276-3p, hsa-miR-2276-5p, hsa-miR-2278, hsa-miR-23a-3p, hsa-miR-23b-3p, hsa-miR-24-1-5p, hsa-miR-24-2-5p, hsa-miR-24-3p, hsa-miR-2467-3p, hsa-miR-2467-5p, hsa-miR-25-3p, hsa-miR-2681-5p, hsa-miR-26a-5p, hsa-miR-26b-5p,
hsa-miR-27a-3p, hsa-miR-27b-3p, hsa-miR-2861, hsa-miR-296-3p, hsa-miR-297, hsa-miR-298, hsa-miR-299-3p, hsa-miR-299-5p, hsa-miR-29a-3p, hsa-miR-29b-3p, hsa-miR-29c-3p, hsa-miR-300, hsa-miR-301a-3p, hsa-miR-301a-5p, hsa-miR-301b-3p, hsa-miR-301b-5p, hsa-miR-302a-3p, hsa-miR-302b-3p, hsa-miR-302b-5p, hsa-miR-302c-3p, hsa-miR-302d-3p, hsa-miR-302d-5p, hsa-miR-302e, hsa-miR-3064-5p, hsa-miR-30a-5p,
hsa-miR-30b-3p, hsa-miR-30b-5p, hsa-miR-30c-1-3p, hsa-miR-30c-2-3p, hsa-miR-30c-5p, hsa-miR-30d-5p, hsa-miR-30e-5p, hsa-miR-31-3p, hsa-miR-31-5p, hsa-miR-3116, hsa-miR-3119, hsa-miR-3120-3p, hsa-miR-3122, hsa-miR-3124-3p, hsa-miR-3125, hsa-miR-3127-3p, hsa-miR-3127-5p, hsa-miR-3129-3p, hsa-miR-3130-3p, hsa-miR-3132, hsa-miR-3134, hsa-miR-3140-3p, hsa-miR-3141, hsa-miR-3144-5p, hsa-miR-3146,
hsa-miR-3150a-3p, hsa-miR-3150b-3p, hsa-miR-3152-5p, hsa-miR-3157-3p, hsa-miR-3157-5p, hsa-miR-3158-3p, hsa-miR-3161, hsa-miR-3163, hsa-miR-3165, hsa-miR-3173-5p, hsa-miR-3175, hsa-miR-3177-5p, hsa-miR-3178, hsa-miR-3179, hsa-miR-3180-5p, hsa-miR-3183, hsa-miR-3184-5p, hsa-miR-3185, hsa-miR-3187-3p, hsa-miR-3189-3p, hsa-miR-3190-5p, hsa-miR-3191-5p, hsa-miR-3192-3p, hsa-miR-3194-5p, hsa-miR-3195,
hsa-miR-3199, hsa-miR-32-5p, hsa-miR-3202, hsa-miR-320a-3p, hsa-miR-320c, hsa-miR-324-3p, hsa-miR-326, hsa-miR-328-3p, hsa-miR-328-5p, hsa-miR-329-3p, hsa-miR-329-5p, hsa-miR-330-3p, hsa-miR-330-5p, hsa-miR-331-3p, hsa-miR-331-5p, hsa-miR-335-3p, hsa-miR-335-5p, hsa-miR-337-3p, hsa-miR-338-5p, hsa-miR-339-5p, hsa-miR-340-5p, hsa-miR-342-3p, hsa-miR-342-5p, hsa-miR-34a-5p, hsa-miR-34c-5p,
hsa-miR-3606-5p, hsa-miR-3609, hsa-miR-361-5p, hsa-miR-3612, hsa-miR-3613-3p, hsa-miR-362-3p, hsa-miR-3620-3p, hsa-miR-3622b-5p, hsa-miR-363-3p, hsa-miR-363-5p, hsa-miR-3646, hsa-miR-3650, hsa-miR-3652, hsa-miR-3658, hsa-miR-3659, hsa-miR-365a-3p, hsa-miR-365a-5p, hsa-miR-365b-3p, hsa-miR-365b-5p, hsa-miR-3662, hsa-miR-3664-3p, hsa-miR-3664-5p, hsa-miR-3665, hsa-miR-3666, hsa-miR-3667-3p,
hsa-miR-367-3p, hsa-miR-367-5p, hsa-miR-3671, hsa-miR-3672, hsa-miR-3675-3p, hsa-miR-3677-5p, hsa-miR-3678-3p, hsa-miR-3679-3p, hsa-miR-3680-3p, hsa-miR-3682-5p, hsa-miR-3686, hsa-miR-3688-3p, hsa-miR-3688-5p, hsa-miR-3689a-3p, hsa-miR-3689b-3p, hsa-miR-3689c, hsa-miR-3689d, hsa-miR-369-3p, hsa-miR-3690, hsa-miR-370-3p, hsa-miR-372-3p, hsa-miR-373-3p, hsa-miR-374a-3p, hsa-miR-374a-5p, hsa-miR-374b-5p,
hsa-miR-374c-5p, hsa-miR-375-3p, hsa-miR-376c-3p, hsa-miR-377-3p, hsa-miR-377-5p, hsa-miR-378a-5p, hsa-miR-379-3p, hsa-miR-379-5p, hsa-miR-381-3p, hsa-miR-381-5p, hsa-miR-382-5p, hsa-miR-383-3p, hsa-miR-3908, hsa-miR-3913-5p, hsa-miR-3914, hsa-miR-3916, hsa-miR-3919, hsa-miR-3921, hsa-miR-3924, hsa-miR-3926, hsa-miR-3927-3p, hsa-miR-3929, hsa-miR-3934-3p, hsa-miR-3934-5p, hsa-miR-3935,
hsa-miR-3936, hsa-miR-3937, hsa-miR-3941, hsa-miR-3943, hsa-miR-3960, hsa-miR-3973, hsa-miR-3976, hsa-miR-3978, hsa-miR-411-3p, hsa-miR-423-3p, hsa-miR-423-5p, hsa-miR-424-3p, hsa-miR-424-5p, hsa-miR-425-3p, hsa-miR-4252, hsa-miR-4254, hsa-miR-4260, hsa-miR-4261, hsa-miR-4267, hsa-miR-4270, hsa-miR-4273, hsa-miR-4275, hsa-miR-4276, hsa-miR-4277, hsa-miR-4279,
hsa-miR-4284, hsa-miR-4287, hsa-miR-429, hsa-miR-4292, hsa-miR-4294, hsa-miR-4295, hsa-miR-4302, hsa-miR-4306, hsa-miR-4308, hsa-miR-4311, hsa-miR-4312, hsa-miR-4313, hsa-miR-4314, hsa-miR-432-3p, hsa-miR-4320, hsa-miR-4325, hsa-miR-4421, hsa-miR-4423-5p, hsa-miR-4427, hsa-miR-4428, hsa-miR-4430, hsa-miR-4433a-3p, hsa-miR-4433a-5p, hsa-miR-4433b-5p, hsa-miR-4434,
hsa-miR-4435, hsa-miR-4436b-5p, hsa-miR-4438, hsa-miR-4441, hsa-miR-4445-5p, hsa-miR-4446-3p, hsa-miR-4446-5p, hsa-miR-4447, hsa-miR-4455, hsa-miR-4456, hsa-miR-4457, hsa-miR-4458, hsa-miR-4463, hsa-miR-4465, hsa-miR-4466, hsa-miR-4467, hsa-miR-4469, hsa-miR-4471, hsa-miR-4472, hsa-miR-4478, hsa-miR-448, hsa-miR-4480, hsa-miR-4483, hsa-miR-4484, hsa-miR-4485-5p,
hsa-miR-4491, hsa-miR-4493, hsa-miR-4494, hsa-miR-4495, hsa-miR-4496, hsa-miR-4499, hsa-miR-449a, hsa-miR-449b-3p, hsa-miR-449b-5p, hsa-miR-4500, hsa-miR-4505, hsa-miR-450a-1-3p, hsa-miR-450a-2-3p, hsa-miR-450b-5p, hsa-miR-4514, hsa-miR-4515, hsa-miR-4516, hsa-miR-4517, hsa-miR-4519, hsa-miR-4520-2-3p, hsa-miR-4520-3p, hsa-miR-4525, hsa-miR-4527, hsa-miR-4529-3p, hsa-miR-4529-5p,
hsa-miR-4531, hsa-miR-4533, hsa-miR-4534, hsa-miR-4539, hsa-miR-454-3p, hsa-miR-455-3p, hsa-miR-455-5p, hsa-miR-4635, hsa-miR-4636, hsa-miR-4637, hsa-miR-4638-5p, hsa-miR-4640-5p, hsa-miR-4641, hsa-miR-4642, hsa-miR-4643, hsa-miR-4644, hsa-miR-4645-5p, hsa-miR-4646-3p, hsa-miR-4646-5p, hsa-miR-4648, hsa-miR-4649-3p, hsa-miR-4650-3p, hsa-miR-4651, hsa-miR-4653-5p, hsa-miR-4654,
hsa-miR-4657, hsa-miR-4658, hsa-miR-4659a-3p, hsa-miR-4659b-3p, hsa-miR-466, hsa-miR-4664-5p, hsa-miR-4665-5p, hsa-miR-4667-3p, hsa-miR-4668-3p, hsa-miR-4668-5p, hsa-miR-4673, hsa-miR-4675, hsa-miR-4676-5p, hsa-miR-4677-5p, hsa-miR-4680-3p, hsa-miR-4684-5p, hsa-miR-4685-3p, hsa-miR-4687-3p, hsa-miR-4688, hsa-miR-4690-3p, hsa-miR-4691-3p, hsa-miR-4692, hsa-miR-4693-3p, hsa-miR-4694-3p, hsa-miR-4694-5p,
hsa-miR-4695-3p, hsa-miR-4695-5p, hsa-miR-4698, hsa-miR-4699-3p, hsa-miR-4704-3p, hsa-miR-4705, hsa-miR-4706, hsa-miR-4707-5p, hsa-miR-4708-5p, hsa-miR-4709-3p, hsa-miR-4712-3p, hsa-miR-4713-5p, hsa-miR-4714-5p, hsa-miR-4716-3p, hsa-miR-4720-3p, hsa-miR-4721, hsa-miR-4722-5p, hsa-miR-4723-3p, hsa-miR-4723-5p, hsa-miR-4724-5p, hsa-miR-4725-5p, hsa-miR-4726-5p, hsa-miR-4728-5p, hsa-miR-4731-5p, hsa-miR-4733-3p,
hsa-miR-4735-5p, hsa-miR-4736, hsa-miR-4739, hsa-miR-4740-5p, hsa-miR-4741, hsa-miR-4742-3p, hsa-miR-4743-5p, hsa-miR-4746-3p, hsa-miR-4749-5p, hsa-miR-4753-3p, hsa-miR-4753-5p, hsa-miR-4755-5p, hsa-miR-4756-3p, hsa-miR-4756-5p, hsa-miR-4761-5p, hsa-miR-4762-3p, hsa-miR-4762-5p, hsa-miR-4763-3p, hsa-miR-4763-5p, hsa-miR-4768-3p, hsa-miR-4768-5p, hsa-miR-4769-5p, hsa-miR-4771, hsa-miR-4772-3p, hsa-miR-4773,
hsa-miR-4774-3p, hsa-miR-4776-3p, hsa-miR-4778-3p, hsa-miR-4779, hsa-miR-4784, hsa-miR-4786-3p, hsa-miR-4786-5p, hsa-miR-4787-5p, hsa-miR-4789-3p, hsa-miR-4789-5p, hsa-miR-4790-3p, hsa-miR-4793-5p, hsa-miR-4795-5p, hsa-miR-4796-3p, hsa-miR-483-3p, hsa-miR-483-5p, hsa-miR-484, hsa-miR-485-5p, hsa-miR-486-3p, hsa-miR-486-5p, hsa-miR-490-3p, hsa-miR-490-5p, hsa-miR-491-5p, hsa-miR-493-5p, hsa-miR-495-3p,
hsa-miR-497-3p, hsa-miR-497-5p, hsa-miR-498-5p, hsa-miR-499b-5p, hsa-miR-5006-3p, hsa-miR-5007-3p, hsa-miR-5008-3p, hsa-miR-5009-5p, hsa-miR-500a-5p, hsa-miR-5010-3p, hsa-miR-5010-5p, hsa-miR-5011-3p, hsa-miR-5011-5p, hsa-miR-502-5p, hsa-miR-504-3p, hsa-miR-504-5p, hsa-miR-505-3p, hsa-miR-505-5p, hsa-miR-506-5p, hsa-miR-507, hsa-miR-5088-3p, hsa-miR-5088-5p, hsa-miR-5089-5p, hsa-miR-5093, hsa-miR-510-5p,
hsa-miR-511-3p, hsa-miR-512-3p, hsa-miR-513a-5p, hsa-miR-513b-5p, hsa-miR-514a-5p, hsa-miR-515-5p, hsa-miR-517a-3p, hsa-miR-517c-3p, hsa-miR-5186, hsa-miR-5187-3p, hsa-miR-518a-5p, hsa-miR-518c-5p, hsa-miR-5194, hsa-miR-5197-5p, hsa-miR-519a-3p, hsa-miR-519b-3p, hsa-miR-519c-3p, hsa-miR-519d-3p, hsa-miR-519d-5p, hsa-miR-519e-5p, hsa-miR-520a-3p, hsa-miR-520a-5p, hsa-miR-520b-3p, hsa-miR-520c-3p, hsa-miR-520d-3p,
hsa-miR-520e-3p, hsa-miR-520f-3p, hsa-miR-520g-3p, hsa-miR-520h, hsa-miR-522-3p, hsa-miR-525-5p, hsa-miR-526b-3p, hsa-miR-527, hsa-miR-532-3p, hsa-miR-539-5p, hsa-miR-541-3p, hsa-miR-542-3p, hsa-miR-543, hsa-miR-545-3p, hsa-miR-545-5p, hsa-miR-548a-3p, hsa-miR-548aa, hsa-miR-548ac, hsa-miR-548ad-3p, hsa-miR-548ae-3p, hsa-miR-548ah-3p, hsa-miR-548ah-5p, hsa-miR-548aj-3p, hsa-miR-548aj-5p, hsa-miR-548am-3p,
hsa-miR-548ao-5p, hsa-miR-548ap-3p, hsa-miR-548aq-3p, hsa-miR-548ar-3p, hsa-miR-548as-3p, hsa-miR-548au-3p, hsa-miR-548av-5p, hsa-miR-548aw, hsa-miR-548ax, hsa-miR-548az-3p, hsa-miR-548az-5p, hsa-miR-548bb-3p, hsa-miR-548c-3p, hsa-miR-548d-3p, hsa-miR-548e-3p, hsa-miR-548f-3p, hsa-miR-548f-5p, hsa-miR-548g-5p, hsa-miR-548h-3p, hsa-miR-548j-3p, hsa-miR-548k, hsa-miR-548m, hsa-miR-548n, hsa-miR-548o-3p, hsa-miR-548q,
hsa-miR-548s, hsa-miR-548t-3p, hsa-miR-548t-5p, hsa-miR-548u, hsa-miR-548v, hsa-miR-548x-3p, hsa-miR-548x-5p, hsa-miR-548z, hsa-miR-550b-3p, hsa-miR-551b-5p, hsa-miR-552-3p, hsa-miR-554, hsa-miR-557, hsa-miR-5572, hsa-miR-5579-5p, hsa-miR-5580-3p, hsa-miR-5581-3p, hsa-miR-5582-3p, hsa-miR-5583-3p, hsa-miR-5583-5p, hsa-miR-5584-3p, hsa-miR-5584-5p, hsa-miR-5586-5p, hsa-miR-5587-3p, hsa-miR-5587-5p,
hsa-miR-5588-3p, hsa-miR-5589-5p, hsa-miR-561-3p, hsa-miR-567, hsa-miR-568, hsa-miR-5680, hsa-miR-5684, hsa-miR-5685, hsa-miR-5688, hsa-miR-5690, hsa-miR-5692b, hsa-miR-5692c, hsa-miR-5693, hsa-miR-5695, hsa-miR-5696, hsa-miR-5697, hsa-miR-5698, hsa-miR-5699-3p, hsa-miR-570-3p, hsa-miR-5700, hsa-miR-5703, hsa-miR-574-3p, hsa-miR-574-5p, hsa-miR-575, hsa-miR-576-5p,
hsa-miR-577, hsa-miR-5787, hsa-miR-579-3p, hsa-miR-580-3p, hsa-miR-581, hsa-miR-582-3p, hsa-miR-582-5p, hsa-miR-583, hsa-miR-584-5p, hsa-miR-586, hsa-miR-590-3p, hsa-miR-592, hsa-miR-593-3p, hsa-miR-597-5p, hsa-miR-599, hsa-miR-603, hsa-miR-605-3p, hsa-miR-605-5p, hsa-miR-606, hsa-miR-607, hsa-miR-6073, hsa-miR-6077, hsa-miR-608, hsa-miR-6083, hsa-miR-6086,
hsa-miR-6089, hsa-miR-609, hsa-miR-6124, hsa-miR-6126, hsa-miR-6128, hsa-miR-613, hsa-miR-6133, hsa-miR-6134, hsa-miR-615-3p, hsa-miR-615-5p, hsa-miR-618, hsa-miR-619-5p, hsa-miR-620, hsa-miR-621, hsa-miR-623, hsa-miR-624-3p, hsa-miR-624-5p, hsa-miR-625-5p, hsa-miR-629-3p, hsa-miR-630, hsa-miR-635, hsa-miR-637, hsa-miR-642a-3p, hsa-miR-642a-5p, hsa-miR-642b-3p,
hsa-miR-644a, hsa-miR-6499-3p, hsa-miR-6499-5p, hsa-miR-650, hsa-miR-6501-5p, hsa-miR-6502-3p, hsa-miR-6502-5p, hsa-miR-6503-5p, hsa-miR-6504-3p, hsa-miR-6504-5p, hsa-miR-6505-5p, hsa-miR-6506-5p, hsa-miR-6507-5p, hsa-miR-6508-3p, hsa-miR-6509-5p, hsa-miR-651-3p, hsa-miR-6511a-5p, hsa-miR-6512-3p, hsa-miR-6513-3p, hsa-miR-6513-5p, hsa-miR-6514-3p, hsa-miR-652-3p, hsa-miR-652-5p, hsa-miR-653-3p, hsa-miR-654-5p,
hsa-miR-655-3p, hsa-miR-656-3p, hsa-miR-656-5p, hsa-miR-658, hsa-miR-660-3p, hsa-miR-660-5p, hsa-miR-661, hsa-miR-663b, hsa-miR-664b-3p, hsa-miR-665, hsa-miR-670-3p, hsa-miR-6720-5p, hsa-miR-6721-5p, hsa-miR-6730-3p, hsa-miR-6731-5p, hsa-miR-6732-3p, hsa-miR-6733-3p, hsa-miR-6734-3p, hsa-miR-6734-5p, hsa-miR-6737-3p, hsa-miR-6737-5p, hsa-miR-6738-5p, hsa-miR-6739-3p, hsa-miR-6740-3p, hsa-miR-6741-3p,
hsa-miR-6741-5p, hsa-miR-6742-5p, hsa-miR-6743-5p, hsa-miR-6744-5p, hsa-miR-6745, hsa-miR-6746-5p, hsa-miR-6747-5p, hsa-miR-6748-3p, hsa-miR-6748-5p, hsa-miR-6749-3p, hsa-miR-675-5p, hsa-miR-6751-3p, hsa-miR-6751-5p, hsa-miR-6752-3p, hsa-miR-6752-5p, hsa-miR-6753-5p, hsa-miR-6754-5p, hsa-miR-6756-3p, hsa-miR-6756-5p, hsa-miR-6758-5p, hsa-miR-676-5p, hsa-miR-6762-5p, hsa-miR-6763-3p, hsa-miR-6763-5p, hsa-miR-6764-3p,
hsa-miR-6766-5p, hsa-miR-6767-3p, hsa-miR-6768-3p, hsa-miR-6769a-5p, hsa-miR-6769b-3p, hsa-miR-6769b-5p, hsa-miR-6770-5p, hsa-miR-6771-5p, hsa-miR-6772-5p, hsa-miR-6774-3p, hsa-miR-6774-5p, hsa-miR-6776-5p, hsa-miR-6778-3p, hsa-miR-6778-5p, hsa-miR-6779-5p, hsa-miR-6780a-3p, hsa-miR-6780a-5p, hsa-miR-6781-5p, hsa-miR-6783-3p, hsa-miR-6785-5p, hsa-miR-6786-3p, hsa-miR-6788-5p, hsa-miR-6790-5p, hsa-miR-6791-5p, hsa-miR-6793-5p,
hsa-miR-6794-5p, hsa-miR-6795-3p, hsa-miR-6795-5p, hsa-miR-6796-3p, hsa-miR-6799-3p, hsa-miR-6799-5p, hsa-miR-6800-3p, hsa-miR-6801-3p, hsa-miR-6803-5p, hsa-miR-6807-3p, hsa-miR-6808-5p, hsa-miR-6809-3p, hsa-miR-6810-3p, hsa-miR-6810-5p, hsa-miR-6811-3p, hsa-miR-6812-3p, hsa-miR-6812-5p, hsa-miR-6816-3p, hsa-miR-6817-3p, hsa-miR-6818-3p, hsa-miR-6818-5p, hsa-miR-6819-3p, hsa-miR-6819-5p, hsa-miR-6824-3p, hsa-miR-6825-5p,
hsa-miR-6826-3p, hsa-miR-6831-5p, hsa-miR-6832-3p, hsa-miR-6833-3p, hsa-miR-6835-3p, hsa-miR-6835-5p, hsa-miR-6838-5p, hsa-miR-6841-3p, hsa-miR-6842-3p, hsa-miR-6842-5p, hsa-miR-6845-3p, hsa-miR-6845-5p, hsa-miR-6847-3p, hsa-miR-6847-5p, hsa-miR-6849-3p, hsa-miR-6851-5p, hsa-miR-6856-5p, hsa-miR-6857-5p, hsa-miR-6858-3p, hsa-miR-6859-5p, hsa-miR-6861-5p, hsa-miR-6864-3p, hsa-miR-6864-5p, hsa-miR-6867-3p, hsa-miR-6867-5p,
hsa-miR-6868-3p, hsa-miR-6870-5p, hsa-miR-6871-3p, hsa-miR-6871-5p, hsa-miR-6873-3p, hsa-miR-6875-3p, hsa-miR-6877-3p, hsa-miR-6877-5p, hsa-miR-6879-3p, hsa-miR-6880-5p, hsa-miR-6881-3p, hsa-miR-6881-5p, hsa-miR-6883-5p, hsa-miR-6884-5p, hsa-miR-6885-5p, hsa-miR-6886-3p, hsa-miR-6887-3p, hsa-miR-6887-5p, hsa-miR-6889-3p, hsa-miR-6890-3p, hsa-miR-6890-5p, hsa-miR-6891-5p, hsa-miR-6892-3p, hsa-miR-6893-3p, hsa-miR-6893-5p,
hsa-miR-6894-3p, hsa-miR-6895-3p, hsa-miR-7-1-3p, hsa-miR-7-2-3p, hsa-miR-7-5p, hsa-miR-7106-3p, hsa-miR-7106-5p, hsa-miR-7108-5p, hsa-miR-7109-5p, hsa-miR-7110-3p, hsa-miR-7110-5p, hsa-miR-7111-3p, hsa-miR-7111-5p, hsa-miR-7113-3p, hsa-miR-7113-5p, hsa-miR-7114-5p, hsa-miR-7150, hsa-miR-7151-3p, hsa-miR-7153-3p, hsa-miR-7153-5p, hsa-miR-7156-3p, hsa-miR-7156-5p, hsa-miR-7157-3p, hsa-miR-7161-5p, hsa-miR-744-3p,
hsa-miR-744-5p, hsa-miR-7515, hsa-miR-758-3p, hsa-miR-758-5p, hsa-miR-764, hsa-miR-765, hsa-miR-766-3p, hsa-miR-769-5p, hsa-miR-7702, hsa-miR-7703, hsa-miR-7704, hsa-miR-7843-3p, hsa-miR-7844-5p, hsa-miR-7853-5p, hsa-miR-7976, hsa-miR-7977, hsa-miR-8052, hsa-miR-8054, hsa-miR-8055, hsa-miR-8057, hsa-miR-8058, hsa-miR-8059, hsa-miR-8063, hsa-miR-8064, hsa-miR-8066,
hsa-miR-8069, hsa-miR-8072, hsa-miR-8074, hsa-miR-8082, hsa-miR-8084, hsa-miR-8085, hsa-miR-8485, hsa-miR-874-3p, hsa-miR-875-3p, hsa-miR-877-3p, hsa-miR-885-5p, hsa-miR-887-5p, hsa-miR-888-5p, hsa-miR-889-5p, hsa-miR-891a-3p, hsa-miR-891b, hsa-miR-892a, hsa-miR-892b, hsa-miR-922, hsa-miR-92a-1-5p, hsa-miR-92a-2-5p, hsa-miR-92a-3p, hsa-miR-92b-3p, hsa-miR-93-3p, hsa-miR-93-5p,
hsa-miR-938, hsa-miR-939-3p, hsa-miR-939-5p, hsa-miR-940, hsa-miR-942-5p, hsa-miR-944, hsa-miR-95-5p, hsa-miR-9500, hsa-miR-96-5p, hsa-miR-98-3p, hsa-miR-98-5p, hsa-miR-99a-3p, hsa-miR-99b-3p, hsa-miR-99b-5p

microRNA set: dendritic spine (GO:0043197)
